Organism: Homo sapiens
Source: Enrichr library Cancer Cell Line Encyclopedia
Set type: genes highly expressed in a cancer cell line relative to other lines
Resource: https://portals.broadinstitute.org/ccle/home

Genes (86):
ART3, BABAM1, BAIAP2L2, BARX1, CADM4, CAPS, CATSPER1, CCDC102B, CD96, CDC37, CDH19, CHST1, COX7B2, CPN1, CSKMT, CSPG4, DDA1, DMRT2, EBF3, EMILIN1, FDCSP, FIBP, FOXD3, FOXR2, GPR3,
H1-9P, H2AP, HAPLN1, HLA-DRB6, HR, HSD11B1L, HTR7, IL13RA2, IL1RAPL1, IL24, INPP5F, IRF2BP1, ITGB3, LINC00189, LINC00326, LINC00460, LOC100506457, LOC340037, LOC441601, LOXL4, LRRC4B, MAGEA11, MAGEA4, MEOX2, MGC16025,
MMP16, MOSMO, NAA11, NFATC2, NKX2-5, NOL6, NOX4, NR4A1, OR51B4, PLP1, POLR2F, PRSS33, RXRG, S100A1, SAGE1, SERPINA3, SHROOM4, SLC25A31, SNAI1, SOX10, SOX5, SSUH2, SYTL5, TAC1, TAFA2,
TFAP2B, TGFA, TLR4, TMEM121, TMPRSS5, TRAF1, TRIM51, TRPV4, WNK4, WWP2, ZFP42

Set: A375 SKIN
